Organism: Homo sapiens
Source: miEAA, miRTarBase mature

microRNAs (27):
hsa-miR-4679, hsa-miR-4748, hsa-miR-548g-3p, hsa-miR-329-5p, hsa-miR-3692-3p, hsa-miR-4768-5p, hsa-miR-384, hsa-miR-335-3p, hsa-miR-8070, hsa-miR-6845-3p, hsa-miR-5571-3p, hsa-miR-4677-3p, hsa-miR-193a-3p, hsa-miR-6833-3p, hsa-miR-4528, hsa-miR-6873-3p, hsa-miR-4529-5p, hsa-miR-4464, hsa-miR-425-5p, hsa-miR-3925-3p, hsa-miR-7975, hsa-miR-3190-5p, hsa-miR-3187-3p, hsa-miR-766-3p, hsa-miR-193b-3p,
hsa-miR-186-5p, hsa-miR-548av-3p

microRNA set: RPS21
